# dropped head syndrome

Organism: Homo sapiens
Source: Rat Genome Database disease ontology annotations
Evidence codes: IAGP association of genotype and phenotype

A spinal disease that is characterized by severe kyphotic deformity of the cervicothoracic spine and by severe weakness of the cervical paraspinal muscles that results in the passively correctable chin-on-chest deformity. This syndrome is defined by weakness of neck extensor muscles against gravity with or without weakness of neck flexor muscles.

Genes annotated directly (1):
- MYH7 (myosin heavy chain 7): IAGP from ClinVar PMID:17576681

Identifier: DOID:0060034
Synonyms: floppy head syndrome
Parent terms: is a spinal disease; is a syndrome; is a Axial Myopathy, Late-Onset
